Organism: Homo sapiens
Source: miEAA, miRWalk GO mature

microRNAs (27):
hsa-miR-200c-3p hsa-miR-296-3p hsa-miR-301a-3p hsa-miR-23b-3p hsa-miR-125b-5p hsa-miR-615-3p hsa-miR-324-5p hsa-miR-124-3p hsa-miR-188-5p hsa-miR-99a-5p hsa-miR-335-5p hsa-miR-138-5p hsa-miR-340-3p hsa-miR-204-5p hsa-miR-197-3p hsa-miR-143-3p hsa-miR-145-5p hsa-miR-1-3p hsa-miR-484 hsa-miR-193b-3p hsa-miR-30c-5p hsa-miR-192-5p hsa-miR-181a-5p hsa-miR-215-5p hsa-miR-433-3p
hsa-let-7b-5p hsa-miR-30e-5p

microRNA set: GO0010469 regulation of receptor activity
